Organism: Homo sapiens
Source: Enrichr library ENCODE and ChEA Consensus TFs from ChIP-X
Set type: target genes near binding peaks of a transcription factor in ChIP experiments

Genes (725):
ABCA15P, ACCS, ACSL4, ACSS2, ACTR3C, AFF1, AFF4, AHCYL2, AIFM1, AKIRIN2, ALDH3A2, ALDOA, ALG10B, ALG14, ANAPC13, ANG, ANKRD13C, ANKRD13C-DT, ANKRD17, ANP32E, AP2A1, AP4B1, APAF1, APBB3, APOL2,
APOL6, APTX, ARHGAP1, ARHGAP11A, ARHGAP11B, ARHGAP5, ARHGAP5-AS1, ARID4B, ARL2BP, ARL6IP5, ARMC1, ARMH1, ARPC5L, ASB7, ASPH, ASXL1, ATF6, ATF7, ATL3, ATP13A1, ATP6V0A1, ATP6V1A, AVPI1, B4GALT1, BARD1,
BASP1, BASP1-AS1, BCL6, BDH2, BHLHE40, BICD1, BLOC1S6, BMAL2, BPNT1, BRD8, BRWD3, BST2, BTBD19, BTG1, BTG2, BTRC, C11orf71, C12orf57, C12orf60, C1RL, C1RL-AS1, C9orf72, CABIN1, CABLES2, CARD6,
CASP10, CASP4, CASP9, CBX3, CCDC12, CCDC121, CCDC163, CCDC47, CCDC6, CCDC90B, CCNG2, CCNI, CCNL1, CCPG1, CD164, CD55, CDC45, CDCA5, CDIPT, CDK16, CENPL, CENPP, CENPU, CEP120, CEP152,
CEP162, CEP295, CEP57L1, CEP63, CEP70, CETN3, CFAP418, CFLAR, CHEK2, CHM, CHMP1B, CIAO2A, CKS1B, CLDN12, CLHC1, CLIP1, COPS2, COPS4, COPS5, COPZ1, COX14, COX16, COX7A2, COX8A, CREB3L2,
CREB3L4, CRTC2, CSTF2T, CSTF3, CTDSPL2, CTH, CTNNA1, CTTNBP2NL, CYB5D2, CYBC1, CYTH2, DAPK3, DARS2, DCDC1, DCLRE1B, DCUN1D3, DDIT4, DDX21, DDX23, DDX42, DDX59, DENND4A, DEPP1, DIAPH1, DIS3,
DLG2, DMXL1, DNAJB1, DNAJB9, DNAJC16, DNAJC2, DNAJC24, DNASE1L3, DPAGT1, DUSP1, DUSP10, DUSP19, DYNLT4, EGR1, EIF2AK3, EIF2B5, EIF2S3, EIF3E, EIF3F, EIF3H, EIF4E, ELAC2, ELMOD3, ELOC, EOLA1,
EPCIP-AS1, ERCC5, ETV6, EXTL2, FAAH2, FAF1, FAM177A1, FAM3C, FANCM, FBXO16, FERRY3, FKBP3, FLJ42351, FMC1, FNTB, FOS, FRG1, FRK, FUBP1, FURIN, G0S2, GADD45A, GALK2, GBA1, GBA1LP,
GBE1, GCLM, GDE1, GGPS1, GIN1, GLA, GLIPR1L2, GLRX, GLS, GLTPD2, GOT1, GPN1, GPR108, GSK3A, GSTK1, GTF2H1, GTPBP1, GTPBP2, GYPC, H1-2, H1-4, H2AC11, H2AC12, H2AC15, H2AC17,
H2AC20, H2AC21, H2AC4, H2AC6, H2AC7, H2AC8, H2AJ, H2BC11, H2BC12, H2BC15, H2BC17, H2BC21, H2BC4, H2BC5, H2BC7, H2BC8, H3C1, H3C2, H3C4, H4C1, H4C3, H4C4, H4C5, H4C8, H6PD,
HACD2, HADHA, HADHB, HAUS4, HAX1, HBP1, HEATR1, HEG1, HELB, HERC5, HIKESHI, HIVEP1, HIVEP2, HLA-E, HMGCR, HMGN4, HMGN5, HNRNPA2B1, HNRNPH2, HNRNPUL2, HNRNPUL2-BSCL2, HPD, HPS5, HSBP1L1, HSCB,
HSP90B1, HSPA13, ICAM1, IFI16, IFNGR1, IFT20, IFT70B, IGF2BP3, IKBIP, IL6ST, ILF3, IMP3, INO80, INTS10, INTS4, IPO4, IQGAP1, IRAK4, IRF1, IRF2, IRF2BP2, IRF9, ISG20, ISY1, ISY1-RAB43,
ITGB8, IWS1, JMY, JPT1, JUN, JUNB, KANSL1L, KDM4A, KDM4C, KDSR, KIAA0586, KIF20A, KLF5, KLF6, KLHL20, KLHL28, KLHL5, KMT5C, KNTC1, LAMC1, LAMTOR5, LAPTM4A, LASP1, LEKR1, LIN54,
LINC00273, LINC00467, LINS1, LMNB1, LOC100288846, LOC100506178, LOC100506746, LOC100507217, LOC100507501, LOC152225, LOC153684, LOC284648, LOC344967, LOC440028, LOC728730, LRP10, LRRC61, LSG1, LSR, LUC7L2, LUZP6, LYRM1, LYSMD1, MAB21L3, MAFF,
MAML1, MAML2, MAP3K11, MAP3K6, MAP4K3, MBD2, MBD5, MBNL1, MCUB, MDC1, MED16, MEMO1, METTL14, MIIP, MIR155, MIR181A2HG, MIR21, MIR22HG, MIR3143, MIR3175, MIR3184, MIR3652, MIR3654, MIR3661, MIR423,
MIR4258, MIR4426, MIR4470, MIR4521, MIR4707, MIR92B, MITD1, MKKS, MKLN1, MLKL, MMACHC, MON1B, MORF4L2, MPZL1, MROH8, MRPL24, MRPL30, MRPL34, MRPL46, MRPL48, MRPS11, MRTFA, MT2A, MTPN, MTRF1L,
MUC1, MVP, MYC, MYCBP2, MYLK-AS1, MYO1G, N4BP2, N4BP2L2, NAA38, NAA50, NAMPT, NANS, NAT10, NBR1, NDUFAF6, NEAT1, NEK8, NFE2L2, NME1, NME1-NME2, NOAZFP, NOCT, NOL8, NPAS4, NR6A1,
NRDC, NSRP1, NUCB1, NUDCD3, NUF2, NUP98, ODAD3, ODR4, ORC4, OSGIN2, OTUD5, PA2G4P4, PAFAH2, PARP14, PAWR, PAXBP1, PCBP2, PCF11, PCNP, PCNX3, PDCD1LG2, PDCD4, PDHB, PEX13, PEX5,
PGAP2, PHLPP1, PIBF1, PICALM, PJA2, PLEKHA2, PLEKHB2, PLIN3, PLSCR1, PMAIP1, PMVK, PNKP, PNRC1, POLD3, POLD4, POLDIP3, POLG, POLR3A, PPM1M, PPP1R15B, PPP2CA, PPP6R1, PRCC, PRDM1, PRDX5,
PRKCSH, PSMA3, PSMB3, PSMB8, PSMD9, PSME4, PTBP1, PTGR3, PTP4A1, PTP4A2, PUS10, PUS7L, RAB13, RAB27A, RAB30, RABGGTB, RAD51AP1, RAD52, RALGAPA1, RALGAPA2, RANGAP1, RASSF3, RBBP5, RBBP6, RBM25,
RBM47, RBM7, RBM8A, RBMS3, RDX, RETSAT, REV3L, RGS16, RGS5, RNASE4, RNASEL, RNF19A, RNFT2, RNU12, RNU4ATAC, RNU6ATAC, RO60, ROCK1P1, RPL24, RPL26, RPL27, RPL28, RPL38, RPN2, RPRD2,
RPS24, RPS27A, RRAGC, RRM2, RSL24D1, RSRC2, RTF1, RTN4, RUNX1, S100PBP, SAP30, SARNP, SARS1, SAT1, SCAF11, SCNM1, SCYL3, SDCBP, SEC61G, SELENOH, SEPHS2, SEPSECS, SERPINH1, SESN1, SF3B6,
SFR1, SH3BGRL, SHC1, SHF, SKAP2, SLC16A1, SLC19A2, SLC20A1, SLC25A44, SLC25A45, SLC30A7, SLC35A4, SLC39A1, SLC7A11, SLC9A1, SLX4IP, SMCO4, SMG1, SMG5, SMG9, SMNDC1, SNORA37, SNORD12B, SNORD12C, SNORD42A,
SNORD45A, SNORD45C, SNORD4B, SNRNP70, SNRPE, SNX1, SNX15, SOD2, SP110, SPA17, SPAG5, SPAG5-AS1, SPATA24, SPG21, SPRING1, SRBD1, SRFBP1, SRSF8, SSBP1, STAT1, STAT2, STAT3, STAT6, STK35, STK40,
STN1, STX11, SUGT1, TAF1, TARS1, TARS2, TBC1D15, TBC1D5, TBC1D9, TBL1X, TCEANC, TCERG1, TENT2, TERC, TES, TFG, THAP5, THRAP3, TIMM9, TIPARP, TIPARP-AS1, TIPRL, TLCD1, TLR6, TM2D1,
TM9SF4, TMED2, TMEM126B, TMEM140, TMEM154, TMEM167A, TMEM238, TMEM245, TMEM256, TMEM256-PLSCR3, TMEM259, TMEM53, TMEM79, TMF1, TNFAIP1, TNFRSF1A, TNPO3, TNRC6B, TOB1, TOB2, TOGARAM1, TOPORS, TOR1AIP2, TPGS1, TPI1P2,
TPR, TRAF3IP2-AS1, TRAPPC13, TRIM23, TRMT112, TRPC4AP, TSHZ1, TSSC4, TTC41P, TTC9C, TTI2, TULP2, TUT1, TXLNA, TXN, UBAP1, UBC, UBE2F, UBE2F-SCLY, UBE2L6, UBQLN2, UBXN8, UCHL5, UFD1, UQCC6,
USP25, USP3, USP9X, USPL1, UTP3, UTS2B, VAMP4, VNN3P, VRK3, WARS1, WBP1, WBP11, WDR19, WDR25, WDR70, WDR74, WDR81, WHAMM, WWOX, XRCC4, XRN1, XRN2, YARS1, YBX3, YWHAG,
ZBED5, ZBTB5, ZCCHC3, ZDHHC5, ZFAS1, ZFAT, ZFP36L1, ZFPL1, ZMPSTE24, ZMYM5, ZNF408, ZNF419, ZNF446, ZNF460, ZNF473, ZNF484, ZNF646, ZNF668, ZNF687, ZNF787, ZNF799, ZNFX1, ZNRF2, ZW10, ZZEF1

Set: STAT3_ENCODE
